Gene list: SLC3A1
Species: Homo sapiens
Database: Harmonizome dataset Pathway Commons Protein-Protein Interactions
Description: solute carrier family 3 (amino acid transporter heavy chain), member 1. This gene encodes a type II membrane glycoprotein which is one of the components of the renal amino acid transporter which transports neutral and basic amino acids in the renal tubule and intestinal tract. Mutations and deletions in this gene are associated with cystinuria. Alternatively spliced transcript variants have been described, but their biological validity has not been determined. [provided by RefSeq, Jul 2008] (NCBI Entrez Gene Database, 6519)
Link: http://www.ncbi.nlm.nih.gov/gene/6519
Set type: interacting protein
Association: protein-protein associations from low-throughput or high-throughput protein-protein interaction data
Measurement: association by data aggregation

Genes (1):
SLC7A8
